Organism: Drosophila melanogaster
Source: Alliance of Genome Resources disease annotations
Evidence codes: IEA electronic annotation

Associated genes (1):
- Coq8 (Coenzyme Q8): implicated, CEA (P{UAS-Coq8.RNAi.U}unspecified) PMID:24270420 | implicated via orthology, IEA based on COQ8 (Sce), COQ8B (Hsa)

Disease: nephrotic syndrome type 9
A familial nephrotic syndrome characterized by steroid-resistant proteinuria, hypoalbuminemia and edema with onset in the first or second decade of life that has material basis in homozygous or compound heterozygous mutation in the COQ8B gene on chromosome 19q13.
Identifier: DOID:0080391
Synonyms: ADCK4 & COQ8B-RELATED DISORDERS; COQ8B-RELATED CONDITION; NPHS9
Parent terms: is a autosomal recessive disease; is a familial nephrotic syndrome
